# Nuclear Receptor transcription pathway

Organism: Homo sapiens
Source: Harmonizome dataset Reactome Pathways 2014
Set type: pathway

Genes (51):
AR, ESR1, ESR2, ESRRA, ESRRB, ESRRG, HNF4A, HNF4G, MED1, NR0B1, NR0B2, NR1D1, NR1D2, NR1H2, NR1H3, NR1H4, NR1I2, NR1I3, NR2C1, NR2C2, NR2C2AP, NR2E1, NR2E3, NR2F1, NR2F6,
NR3C1, NR3C2, NR4A1, NR4A2, NR4A3, NR5A1, NR5A2, NR6A1, NRBF2, NRBP1, PGR, PPARA, PPARD, PPARG, RARA, RARB, RARG, RORA, RORB, RORC, RXRA, RXRB, RXRG, THRA, THRB,
VDR

Link: http://www.reactome.org/PathwayBrowser/#/R-HSA-383280
